actin filament
Homo sapiens, Harmonizome dataset GO Cellular Component Annotations 2023

A filamentous structure formed of a two-stranded helical polymer of the protein actin and associated proteins. Actin filaments are a major component of the contractile apparatus of skeletal muscle and the microfilaments of the cytoskeleton of eukaryotic cells. The filaments, comprising polymerized globular actin molecules, appear as flexible structures with a diameter of 5-9 nm. They are organized into a variety of linear bundles, two-dimensional networks, and three dimensional gels. In the cytoskeleton they are most highly concentrated in the cortex of the cell just beneath the plasma membrane. (Gene Ontology, GO_0005884)

Link: http://amigo.geneontology.org/amigo/term/GO:0005884
Set type: cellular component
Association: gene-cellular component associations from curated gene annotations
Measurement: association by literature curation

Genes (72):
- RAC1 (Rac family small GTPase 1)
- COTL1 (coactosin like F-actin binding protein 1)
- WAS (WASP actin nucleation promoting factor)
- POF1B (POF1B actin binding protein)
- TEK (TEK receptor tyrosine kinase)
- MARK2 (microtubule affinity regulating kinase 2)
- TSC1 (TSC complex subunit 1)
- IQGAP1 (IQ motif containing GTPase activating protein 1)
- AIF1L (allograft inflammatory factor 1 like)
- EZR (ezrin)
- HCK (HCK proto-oncogene, Src family tyrosine kinase)
- GAS7 (growth arrest specific 7)
- RAC2 (Rac family small GTPase 2)
- PALLD (palladin, cytoskeletal associated protein)
- DNAJA3 (DnaJ heat shock protein family (Hsp40) member A3)
- ARHGAP6 (Rho GTPase activating protein 6)
- LMOD2 (leiomodin 2)
- SHROOM4 (shroom family member 4)
- MYO5A (myosin VA)
- LMOD1 (leiomodin 1)
- WIPF1 (WAS/WASL interacting protein family member 1)
- ANXA1 (annexin A1)
- ACTN3 (actinin alpha 3)
- SPTBN4 (spectrin beta, non-erythrocytic 4)
- MYO6 (myosin VI)
- FHDC1 (FH2 domain containing 1)
- CORO1A (coronin 1A)
- PSTPIP1 (proline-serine-threonine phosphatase interacting protein 1)
- ACTA1 (actin alpha 1, skeletal muscle)
- MYO1B (myosin IB)
- GJB6 (gap junction protein beta 6)
- MICAL2 (microtubule associated monooxygenase, calponin and LIM domain containing 2)
- TMOD1 (tropomodulin 1)
- TWF1 (twinfilin actin binding protein 1)
- PLS1 (plastin 1)
- AMOT (angiomotin)
- PSTPIP2 (proline-serine-threonine phosphatase interacting protein 2)
- DMTN (dematin actin binding protein)
- INF2 (inverted formin 2)
- TWF2 (twinfilin actin binding protein 2)
- DIAPH2 (diaphanous related formin 2)
- DIAPH3 (diaphanous related formin 3)
- CORO1B (coronin 1B)
- CTTN (cortactin)
- GAS2L3 (growth arrest specific 2 like 3)
- ACTN1 (actinin alpha 1)
- GAS2L1 (growth arrest specific 2 like 1)
- AIF1 (allograft inflammatory factor 1)
- ACTC1 (actin alpha cardiac muscle 1)
- ACTG1 (actin gamma 1)
- ACTN2 (actinin alpha 2)
- ACTL8 (actin like 8)
- GAS2L2 (growth arrest specific 2 like 2)
- MYO9B (myosin IXB)
- LCP1 (lymphocyte cytosolic protein 1)
- MICAL1 (microtubule associated monooxygenase, calponin and LIM domain containing 1)
- RHOQ (ras homolog family member Q)
- APC2 (APC regulator of Wnt signaling pathway 2)
- PAWR (pro-apoptotic WT1 regulator)
- GAS2 (growth arrest specific 2)
- COBL (cordon-bleu WH2 repeat protein)
- RCSD1 (RCSD domain containing 1)
- TPM2 (tropomyosin 2)
- PLS3 (plastin 3)
- MISP (mitotic spindle positioning)
- TPM3 (tropomyosin 3)
- PAK1 (p21 (RAC1) activated kinase 1)
- DIAPH1 (diaphanous related formin 1)
- TPM1 (tropomyosin 1)
- ACKR2 (atypical chemokine receptor 2)
- TPM4 (tropomyosin 4)
- AVIL (advillin)
